# benign hypertensive renal disease

Organism: Xenopus tropicalis
Source: Alliance of Genome Resources disease annotations
Evidence codes: IEA electronic annotation

Associated genes (1):
- map3k7 (mitogen-activated protein kinase kinase kinase 7): marker via orthology, IEA based on MAP3K7 (Hsa)

Identifier: DOID:11520
Synonyms: hypertensive renal disease, benign, without mention of renal failure
Parent terms: is a renal hypertension
